# EEC syndrome

Organism: Homo sapiens
Source: Enrichr library Rare Diseases AutoRIF Gene Lists
Set type: genes associated with a disease
Resource: https://amp.pharm.mssm.edu/geneshot/

Genes (27):
- ABO (ABO, alpha 1-3-N-acetylgalactosaminyltransferase and alpha 1-3-galactosyltransferase)
- BBC3 (BCL2 binding component 3)
- BORA (BORA aurora kinase A activator)
- CGA (glycoprotein hormones, alpha polypeptide)
- CKAP4 (cytoskeleton associated protein 4)
- CLPS (colipase)
- COL18A1 (collagen type XVIII alpha 1 chain)
- DHRS3 (dehydrogenase/reductase 3)
- DLX5 (distal-less homeobox 5)
- DLX6 (distal-less homeobox 6)
- FGF8 (fibroblast growth factor 8)
- FKRP (fukutin related protein)
- IRF6 (interferon regulatory factor 6)
- ITCH (itchy E3 ubiquitin protein ligase)
- MDM2 (MDM2 proto-oncogene)
- OFD1 (OFD1 centriole and centriolar satellite protein)
- PERP (p53 apoptosis effector related to PMP22)
- PIN1 (peptidylprolyl cis/trans isomerase, NIMA-interacting 1)
- SAMD1 (sterile alpha motif domain containing 1)
- SATB2 (SATB homeobox 2)
- SCD (stearoyl-CoA desaturase)
- SMS (spermine synthase)
- SRI (sorcin)
- TP53 (tumor protein p53)
- TP63 (tumor protein p63)
- UBA2 (ubiquitin like modifier activating enzyme 2)
- WTIP (WT1 interacting protein)
